congenital myasthenic syndrome 1B
Rattus norvegicus, Alliance of Genome Resources disease annotations

A congenital myasthenic syndrome characterized by defects in postsynaptic neuromuscular junctions with early-onset progressive muscle weakness that has material basis in mutation in the CHRNA1 gene on chromosome 2q.

Identifier: DOID:0110662
Synonyms: CMS1B; congenital myasthenic syndrome 1B, fast-channel
Parent terms: is a autosomal dominant disease; is a autosomal recessive disease; is a Congenital Myasthenic Syndrome, Fast-Channel
Evidence codes: IEA electronic annotation

Associated genes (1):
- Chrna1 (cholinergic receptor nicotinic alpha 1 subunit): implicated via orthology, IEA based on CHRNA1 (Hsa)
